Organism: Macaca mulatta
Source: Gene Ontology annotations
Aspect: cellular component
Evidence codes: IBA biological aspect of ancestor; IEA electronic annotation

Genes annotated directly (3):
- SPIDR (scaffold protein involved in DNA repair): part of, IEA
- SWSAP1 (SWIM-type zinc finger 7 associated protein 1): part of, IBA
- ZSWIM7 (zinc finger SWIM-type containing 7): part of, IBA

GO term: Shu complex
A protein complex involved in error-free DNA post-replication repair (PRR). In Saccharomyces cerevisiae the complex contains Csm2p, Psy3p, Shu1p, and Shu2p.
Identifier: GO:0097196
Parent terms: is a protein-containing complex
